Organism: Homo sapiens
Source: Harmonizome dataset HPO Gene-Disease Associations
Set type: phenotype
Association: gene-phenotype associations by mapping disease genes to disease phenotypes
Measurement: association by data aggregation

Genes (240):
RPS6KA3, MERTK, RPGR, NRL, CRB1, OPN1LW, PEX11B, CIB2, ERCC1, MCOLN1, TOPORS, SOX10, CDH23, SUMF1, LRAT, APC, FLVCR1, FAM161A, SLC52A3, GUCA1B, PCARE, CNNM4, BBS4, COL9A2, HGSNAT,
ADGRV1, MT-ND4, SLC12A6, RAB18, CTNNB1, PRPF31, PRPF4, PIEZO2, SPATA7, ERCC5, BTD, IFT140, AMACR, RRM2B, TUBGCP6, VPS13B, NPHP4, PEX6, PEX7, MT-TL1, PEX2, SEMA4A, KLHL7, IDH3B, IMPDH1,
PEX5, MT-ND5, CHM, PAX6, MT-CO3, AKT1, EPG5, MT-TS2, MFRP, CLRN1, CDHR1, MT-CO2, IQCB1, USH2A, DYNC2I2, LZTFL1, CERKL, MKKS, ARL2BP, C1QTNF5, NMNAT1, BBIP1, PANK2, GUCY2D, GNAT2,
TUB, FSCN2, INVS, CC2D2A, SCN1A, OPN1MW, NR2E3, PEX3, COL9A3, ATXN2, ZNF513, MKS1, TULP1, EDN3, COQ2, IFT80, WRN, RP2, IMPG2, PRRT2, DYNC2I1, MT-ATP8, CACNA2D4, GDF6, CBS,
PDE6A, PEX13, GATA3, ALDH3A2, WDPCP, PEX16, COL11A1, CNGB1, COL9A1, ERCC2, EDNRB, SLC7A14, CLDN19, PDE6B, RAB28, MT-ND1, PEX1, SLC45A2, SLC52A2, LCA5, PITPNM3, SLC19A2, ASPA, CNGB3, KIF11,
PCDH15, PEPD, ATP6V0A2, COX7B, CDH3, STUB1, APOB, PDE6C, MVK, BCS1L, SAG, PHYH, CRX, IDS, PEX26, PEX14, CEP164, IMPG1, RHO, SNRNP200, BBS1, BBS7, KIZ, GUCA1A, TRIM32,
MT-CO1, HCCS, DYNC2H1, BBS2, RP9, PRPF3, ATP1A2, RBP3, CTSD, TMEM98, NPHP1, ROM1, HARS1, RLBP1, CNGA1, USH1C, BBS12, BEST1, PMM2, PRPH2, ADAM9, PROM1, SLC35A2, MT-TS1, CEP290,
CACNA1A, PRPF8, PRCD, DHDDS, RPE65, PNPLA6, UNC119, MYO7A, BBS9, RMRP, CA4, MT-TQ, RAB3GAP1, RNF216, PDZD7, TTC21B, CFAP418, USH1G, RPGRIP1, IFT172, EYS, ARL6, RD3, RP1, BBS5,
ABHD12, ERCC6, MTTP, PDE6G, NPHP3, RGR, ABCA4, PEX19, IFT27, RAB3GAP2, PRPF6, TNFRSF11B, TBC1D20, RIMS1, PEX10, CLN3, RAX2, TTC8, CACNA1F, MT-TF, BBS10, PTEN, WDR19, GSS, MT-TH,
KCNJ13, PEX12, MT-ND6, RDH12, MT-TW, OFD1, NEK2, TTPA, FLCN, SDCCAG8, POC1B, MAK, WHRN, PCYT1A, AIPL1

Gene list: abnormal retinal pigmentation
Link: http://compbio.charite.de/hpoweb/showterm?id=HP:0007703
